# Mouse Motor Cortex-cluster-Pld5+ Layer 5 Glutamatergic Neuron, Intratelencephalon-Projecting 2

Organism: Mus musculus
Source: Enrichr library Azimuth 2023
Set type: marker genes of a cell type
Resource: https://azimuth.hubmapconsortium.org/

Genes (9):
- Galntl6 (UDP-N-acetyl-alpha-D-galactosamine:polypeptide N-acetylgalactosaminyltransferase-like 6)
- Bcl11b (B cell leukemia/lymphoma 11B)
- Cdh12 (cadherin 12)
- Pld5 (phospholipase D family member 5)
- Cwh43 (cell wall biogenesis 43 C-terminal homolog)
- Dscaml1 (DS cell adhesion molecule like 1)
- Cdh9 (cadherin 9)
- Ncam2 (neural cell adhesion molecule 2)
- Rxfp1 (relaxin/insulin-like family peptide receptor 1)
